Organism: Xenopus tropicalis
Source: Alliance of Genome Resources disease annotations
Evidence codes: IEA electronic annotation

Associated genes (1):
- tekt3 (tektin 3): implicated via orthology, IEA based on TEKT3 (Hsa)

Disease: spermatogenic failure 81
A spermatogenic failure characterized by oligoasthenoteratozoospermia with acrosomal hypoplasia and detachment of the acrosome from the sperm head that has material basis in homozygous or compound heterozygous mutation in the TEKT3 gene on chromosome 17p12.
Identifier: DOID:0070580
Synonyms: SPGF81
Parent terms: is a autosomal recessive disease; is a spermatogenic failure
